GO term: establishment of neuroblast polarity
Species: Rattus norvegicus
Database: Gene Ontology annotations
Description: The specification and formation of the apicobasal polarity of a neuroblast cell, a progenitor of the central nervous system.
Identifier: GO:0045200
Synonyms: establishment of neuroblast cell polarity
Parent terms: is a establishment of cell polarity; is a establishment or maintenance of neuroblast polarity
Aspect: biological process
Evidence codes: IEA electronic annotation; IMP mutant phenotype; ISO sequence orthology; ISS sequence or structural similarity

Genes annotated directly (3):
- Rab10 (RAB10, member RAS oncogene family): involved in, IMP PMID:21856246
- Dock7 (dedicator of cytokinesis 7): involved in, IEA; ISO
- Fgf13 (fibroblast growth factor 13): involved in, ISS; ISO

Shown not to apply (1):
- Fgf13 : involved in, ISO
